Organism: Homo sapiens
Source: Enrichr library Jensen COMPARTMENTS
Set type: proteins located in a subcellular compartment
Resource: http://compartments.jensenlab.org/

Genes (766):
18S, 28S, A8K854, ABCB1, ABCG2, ACHE, ACTB, ACTG1, ACTN4, ACTR1A, ADCYAP1, ADNP, AFG1L, AGBL2, AGBL4, AGBL5, AGTPBP1, AHCY, AHI1, AIDA, AKAP3, AKAP4, AKAP8L, AKR1B1, AKT1,
ALB, ALCAM, ALDOA, ANGPTL6, ANXA1, ANXA2, ANXA5, APCDD1, APOE, APP, AR, ARHGDIA, ARHGDIB, ARL13B, ARL2, ARL3, ARPC1A, ASCL1, ASL, ASPN, ASS1, ATAT1, ATF5, ATP5F1B, ATP5PB,
AURKA, AURKB, B2M, BASP1, BCL2L1, BCL2L11, BDNF, BDNF-AS, BECN1, BEX4, BFSP1, BGLAP, BHLHE22, BHLHE23, BMP2, BMP4, BRCA1, BRWD3, BUB1, BUB1B, CA1, CA4, CACNA1B, CACYBP, CALB1,
CALB2, CALM1, CALM2, CALM3, CALR, CAMKMT, CAMSAP2, CAPN6, CASP3, CASP8, CASP9, CAST, CAT, CAV1, CBS, CC2D2B, CCDC22, CCN2, CCNB1, CCND1, CCP110, CCSAP, CCT2, CCT3, CCT4,
CCT5, CCT6A, CCT7, CCT8, CD34, CD4, CD40LG, CD44, CD79A, CDC20, CDC25C, CDC42, CDH1, CDH17, CDH2, CDK1, CDK10, CDK2, CDK5, CDKN1A, CDKN2A, CENPE, CEP41, CER1, CFAP157,
CFAP97, CFL1, CHAT, CHEK1, CHEK2, CHFR, CHGA, CHL1, CIMAP3, CIPC, CKAP5, CLASP1, CLASP2, CLASRP, CLIP1, CLIP3, CLU, CNGA1, CNN1, CNP, CNTF, CNTLN, CNTN2, COTL1, CPA6,
CPAP, CPN1, CPXM2, CREB1, CRMP1, CROCC, CRX, CRYGS, CSE1L, CSNK2A1, CTNNB1, CTPS1, CTSD, CTTN, CUL3, CXCL12, CXCL8, CXCR4, CYCS, CYLD, CYP19A1, CYP2C8, CYP3A4, DBN1, DCLK1,
DCTN1, DCTN2, DCX, DDX41, DEPDC1, DLG4, DNAI2, DNAI7, DNAJC8, DNAL1, DNM2, DNTT, DPT, DPYD, DPYS, DPYSL2, DPYSL3, DPYSL5, DSCAM, DSPP, DYRK1A, EEA1, EEF1A1, EEF1A2, EEF1B2,
EEF1D, EEF2, EFHC2, EFNA5, EGF, EGFR, EIF2AK3, EIF5A, ELAVL3, ELAVL4, ELK3, ELP1, ELP3, EML1, EML2, EML4, ENG, ENO1, ENO2, EOMES, EPB41, ERBB2, ERCC1, ERP29, ERRFI1,
ESR1, EZR, FABP7, FADS1, FADS2, FAM110C, FAM222B, FGF13, FGF2, FGF6, FGF8, FGFR1, FIGN, FKBP4, FMN1, FOLH1, FOS, FOXJ1, FTCD, FUT4, FXYD3, FYN, GABARAP, GABARAPL1, GAD1,
GAD2, GALC, GAP43, GAPDH, GAPDHS, GAS2L3, GATD3, GDA, GDNF, GFAP, GJA1, GK2, GLI1, GLUL, GNAI1, GOLGA2, GPHN, GRK2, GRK7, GSK3B, GSN, GSTM2, GSTM3, GSTP1, GTPBP4,
H1-0, H1-3, H2AX, H2BC21, H4C1, H4C11, H4C12, H4C13, H4C14, H4C15, H4C16, H4C2, H4C3, H4C4, H4C5, H4C6, H4C8, H4C9, HBS1L, HDAC1, HDAC10, HDAC6, HDAC8, HDHD5, HES5,
HGF, HINT1, HMMR, HNRNPM, HPGDS, HPRT1, HRAS, HSA-MIR-124-3P, HSA-MIR-200C-3P, HSP90AA1, HSP90B1, HSPA14, HSPA1A, HSPA4, HSPA5, HSPA8, HSPA9, HSPB1, HSPB2-C11orf52, HSPB3, HSPD1, HSPE1, HTT, ICAM1, IFNG,
IFT38, IFT54, IFT57, IFT70B, IFT74, IFT81, IFT88, IGF1, IL17A, IL1B, IL6, INA, INS, INVS, IQGAP1, ISL1, ITGA10, ITGA2, ITGAM, ITGB1, JUN, KAT2A, KAT2B, KBTBD8, KCNH5,
KDM8, KDR, KERA, KIF11, KIF17, KIF1A, KIF1C, KIF21A, KIF2A, KIF2C, KIF3A, KIF3B, KIF5A, KIF5B, KIF5C, KIFC1, KIT, KLC1, KLK3, KNCN, KRAS, KRT1, KRT14, KRT18, KRT19,
KRT6A, KRT8, L3MBTL3, LIF, LIMK1, LIMK2, LINC01191, LMNB1, LMX1A, LRRK2, LYZ, MAG, MAP1A, MAP1B, MAP1S, MAP2, MAP2K1, MAP2K7, MAP4, MAP6, MAP7, MAP7D3, MAPK1, MAPK3, MAPK8,
MAPRE1, MAPRE2, MAPRE3, MAPT, MB, MBP, MCL1, MDM2, MEIG1, METAP2, MGAM, MGMT, MGRN1, MIIP, MKS1, MLF2, MMP2, MMP9, MOG, MPZL3, MRAP, MRPL11, MSN, MT-CO1, MTOR,
MUC5AC, MUC5B, MVP, MX1, MYC, MYH9, MYL11, MYL12B, MYLK, MYOM2, NAGK, NANOG, NAT9, NCAM1, NDE1, NECAB3, NEFH, NEFM, NELFB, NES, NEUROD1, NEUROG1, NEUROG2, NF1, NGF,
NGFR, NME2, NOG, NOL8, NOTCH1, NOTCH2, NPHP4, NPM1, NPS, NR4A2, NRN1, NT5E, NTF3, NTRK1, NTRK2, NTRK3, NUCB1, NUDC, NUF2, NUMA1, OCLN, ODC1, ODF2, OLIG2, OMP,
OPN4, OTX2, P2RX2, P4HB, PADI2, PAFAH1B1, PAH, PANX2, PARK7, PARP1, PAX6, PCNT, PDCL, PDCL2, PDCL3, PDIA3, PDIA6, PDXK, PEBP1, PENK, PFDN1, PFDN4, PFDN5, PFN2, PGAM1,
PGK1, PHB1, PHOX2A, PITX2, PITX3, PKIB, PKM, PLAA, PLEC, PLK1, PLK4, POLR2A, POLR2B, POMC, POU3F2, POU3F3, POU3F4, POU4F1, POU4F2, POU5F1, PPARG, PPIA, PPIG, PPP1R12A, PPP1R1B,
PRDM10, PRDX1, PRDX2, PRDX5, PRDX6, PRKAR2A, PRKN, PRL, PRNP, PROM1, PROX1, PTEN, PTGR2, PTK2, PTK2B, PTPA, PTPDC1, PTPRC, PTS, PTX4, PVALB, PXN, PYDC1, RAB2A, RACK1,
RAF1, RANBP10, RANBP9, RBFOX3, RBM34, RBPMS, RCVRN, RDX, RELN, REST, RHEX, RHO, RHOA, RITA1, ROCK1, RP2, RPGR, RPL13, RPL13A, RPL17, RPL18, RPL32, RPL8, RPLP1, RPS18,
RPS20, RRM1, RTN4, RTRAF, RUNX2, RUVBL1, S100A1, S100A10, S100A4, S100A6, S100B, SASS6, SCGB1A1, SCGN, SEC14L3, SEMA3A, SEPTIN2, SEPTIN7, SEPTIN9, SERPINB5, SERPINE2, SFN, SGCB, SHH, SHPK,
SIAH1, SIRT1, SIRT2, SIRT3, SIX3, SKA1, SLAIN1, SLC25A16, SLC25A26, SLC39A12, SLC6A3, SNAP25, SNCA, SNCG, SOD1, SOX1, SOX2, SPAG16, SPAG6, SPARC, SPAST, SPECC1, SPIN1, SPP1, SRC,
STAT3, STAU2, STIP1, STMN1, STMN2, STMN3, STMN4, SV2A, SYF2, SYK, SYN1, SYNC, SYP, TAC1, TACC3, TAGLN, TAGLN2, TAT, TBCA, TBCB, TBCC, TBCCD1, TBCD, TBCE, TBCEL,
TBP, TCF4, TCP1, TEF, TEKT1, TEKT2, TEKT4, TF, TG, TGFB1, TGM2, TH, THY1, TIAM2, TIMP1, TIPRL, TJP1, TKT, TNF, TNFAIP1, TNFRSF8, TOP1, TP53, TPGS1, TPH1,
TPI1, TPM3, TPM4, TPPP, TPPP2, TPPP3, TPT1, TPX2, TRANK1, TRIM36, TRIM50, TRIM55, TRPV1, TRPV4, TRS-AGA2, TSLIG3A, TSN, TSR1, TTL, TTLL1, TTLL10, TTLL11, TTLL12, TTLL3, TTLL4,
TTLL5, TTLL6, TTLL7, TTLL8, TTLL9, TTN, TUB, TUBA1A, TUBA1B, TUBA1C, TUBA3C, TUBA3D, TUBA4A, TUBA8, TUBB, TUBB1, TUBB2A, TUBB2B, TUBB3, TUBB4A, TUBB4B, TUBB6, TUBB8, TUBD1, TUBE1,
TUBG1, TUBGCP3, TUBGCP4, TULP4, TWIST1, TXN, TXNL1, TXNRD3, TYMS, UBB, UBC, UBTD2, UCHL1, VBP1, VCL, VCP, VDAC1, VDAC2, VDAC3, VEGFA, VIM, VIPAS39, VPS72, VSX2, VWF,
WBP1L, WDR1, WDR83, WDTC1, WEE1, XK, YWHAE, YWHAG, YWHAQ, YWHAZ, ZFYVE21, ZKSCAN8, ZMYND19, ZNF135, ZNF160, ZSCAN2

Gene list: Tubulin complex
